Compound: p,p'-DDD
Species: Homo sapiens
Database: Probes & Drugs

Targets (5):
- AR (androgen receptor): biochemical pActivity 4.81
- HIF1A (hypoxia inducible factor 1 subunit alpha): biochemical pActivity 4.1
- LEF: biochemical pActivity 4.5
- TDP1 (tyrosyl-DNA phosphodiesterase 1): biochemical pActivity 4.45
- TSHR (thyroid stimulating hormone receptor): biochemical pActivity 4.4
